Relations of Homo sapiens POLH in curated interaction databases, through Pathway Commons

POLH interacts with ACTB (IntAct/BioGRID) [PMID 28514442, 33961781]; ACTBL2 (IntAct/BioGRID) [PMID 28514442, 33961781]; ADARB1 (BioGRID) [PMID 32433965]; AHNAK (IntAct/BioGRID) [PMID 28514442]; APP (BioGRID) [PMID 21832049]; AR (IntAct/BioGRID) [PMID 33640491]; BRCA1 (BioGRID) [PMID 23901102]; BRCA2 (IntAct/BioGRID) [PMID 24485656]; CDK8 (IntAct) [PMID 29568061]; CENPF (IntAct/BioGRID) [PMID 26496610]; COP1 (BioGRID) [PMID 37689310]; DCAF4 (BioGRID) [PMID 37689310]; DHX16 (IntAct/BioGRID) [PMID 26496610]; DVL2 (BioGRID) [PMID 34299191]; DYNLL1 (HPRD) [PMID 14760703]; ENTREP1 (IntAct) [PMID 34927784]; FANCD2 (BioGRID) [PMID 23388460]; FRYL (IntAct/BioGRID) [PMID 26496610]; GTPBP2 (IntAct/BioGRID) [PMID 26496610]; H2AC4 (BioGRID) [PMID 31586398]; H2AC8 (BioGRID) [PMID 31586398]; H2AX (IntAct) [PMID 24485656]; H3-3A (BioGRID) [PMID 36089195]; H3-3B (BioGRID) [PMID 36089195]; HDAC1 (BioGRID) [PMID 34709266].
POLH interacts with HNF1B (IntAct/BioGRID) [PMID 35140242]; HSP90AA1 (BioGRID) [PMID 20129057]; HYAL2 (BioGRID) [PMID 33961781]; KIF20A (BioGRID) [PMID 31586073]; KLF16 (IntAct/BioGRID) [PMID 35140242]; KNL1 (IntAct/BioGRID) [PMID 26496610]; LGR4 (BioGRID) [PMID 24639526]; LSM5 (IntAct/BioGRID) [PMID 28514442, 33961781]; MAD2L2 (IntAct) [PMID 22828282]; MAX (BIND) [PMID 12808131]; MDM2 (BioGRID) [PMID 22056306]; MLH1 (BioGRID) [PMID 19703417]; MOB3A (BioGRID) [PMID 37536630]; MYC (BIND) [PMID 12808131]; NUP43 (BioGRID) [PMID 37689310]; NXF1 (BioGRID) [PMID 22658674]; PACSIN3 (IntAct/BioGRID) [PMID 26496610]; PALB2 (IntAct/BioGRID) [PMID 24485656]; PCBP1 (BioGRID) [PMID 25268038]; PCNA (IntAct/BioGRID/HPRD) [PMID 11585903, 15149598, 15342632, 16763556, 20129057, 20159558 and 16 more]; PHF21A (BioGRID) [PMID 34709266]; PHLPP1 (BioGRID) [PMID 33397691]; PIAS1 (BioGRID) [PMID 32350109]; PIP (BioGRID) [PMID 33961781]; PLD1 (IntAct/BioGRID) [PMID 26496610].
POLH interacts with POLD2 (BioGRID) [PMID 25662213]; POLI (BioGRID/HPRD) [PMID 12426396, 12606586, 23248005]; POTEI (IntAct/BioGRID) [PMID 28514442, 33961781]; PTX3 (BioGRID) [PMID 33961781]; RAD18 (BioGRID/HPRD) [PMID 15359278, 16824193, 18363965, 21098111, 21396873, 23345618 and 1 more]; RBBP7 (BioGRID) [PMID 37689310]; RCHY1 (BioGRID) [PMID 20008555, 21791603]; RCOR1 (BioGRID) [PMID 34709266]; REV1 (BIND/IntAct/BioGRID/HPRD) [PMID 15189446, 15380106, 16824193, 19170759, 21690293, 22691049 and 2 more]; REV3L (IntAct) [PMID 22828282]; RPS27A (HPRD) [PMID 17304240]; SART3 (BioGRID) [PMID 29590477]; SIRT7 (IntAct/BioGRID) [PMID 26496610]; SNRNP40 (BioGRID) [PMID 37689310]; SP7 (IntAct/BioGRID) [PMID 35140242]; SPRTN (BioGRID) [PMID 22902628]; TAF1 (BIND) [PMID 12808131]; TLE3 (BioGRID) [PMID 37689310]; TLK2 (IntAct) [PMID 33323470]; TRAIP (BioGRID) [PMID 24553286]; TUBA1B (BioGRID) [PMID 16824193]; TUBA4A (IntAct/BioGRID) [PMID 28514442]; TUBB (BioGRID/HPRD) [PMID 16824193]; UBA52 (HPRD) [PMID 17304240]; UBB (HPRD) [PMID 17304240].
POLH interacts with UBC (IntAct/BioGRID/HPRD) [PMID 16357261, 16763556, 17304240, 20129057, 25766642, 31699778]; UBE2A (HPRD) [PMID 16824193]; UBE2B (BioGRID/HPRD) [PMID 16824193]; UBR5 (BioGRID) [PMID 31586398]; USP7 (BioGRID) [PMID 25435364, 31796584]; WBP2 (BioGRID) [PMID 27578003].
POLH is in a complex with CHTF18 (CORUM) [PMID 17545166]; CHTF8 (CORUM) [PMID 17545166]; DSCC1 (CORUM) [PMID 17545166]; RFC2 (CORUM) [PMID 17545166]; RFC3 (CORUM) [PMID 17545166]; RFC4 (CORUM) [PMID 17545166]; RFC5 (CORUM) [PMID 17545166].